Organism: Homo sapiens
Source: Harmonizome dataset GeneRIF Biological Term Annotations
Set type: biological term
Association: gene-biological term associations from literature-supported statements describing functions of genes
Measurement: association by literature curation

Genes (9):
- CDKN2A (cyclin dependent kinase inhibitor 2A)
- FGFR4 (fibroblast growth factor receptor 4)
- IL10 (interleukin 10)
- MDM4 (MDM4 regulator of p53)
- NEIL1 (nei like DNA glycosylase 1)
- NEIL2 (nei like DNA glycosylase 2)
- TGFB1 (transforming growth factor beta 1)
- TNF (tumor necrosis factor)
- TP53 (tumor protein p53)

Gene list: oropharynx
The area of the throat that is at the back of the mouth. The oropharynx is in contrast to the nasopharynx, the part of the throat that lies behind the nose. (BRENDA Tissue and Enzyme Source Ontology, BTO_0005257)
